GO term: regulation of Purkinje myocyte action potential
Species: Homo sapiens
Database: Gene Ontology annotations
Description: Any process that modulates the frequency, rate or extent of action potential creation, propagation or termination in a Purkinje myocyte. This typically occurs via modulation of the activity or expression of voltage-gated ion channels.
Identifier: GO:0098906
Parent terms: is a regulation of cell communication; is a regulation of cardiac muscle cell action potential
Regulates: regulates Purkinje myocyte action potential
Aspect: biological process
Evidence codes: IMP mutant phenotype

Genes annotated directly (1):
- GJA5 (gap junction protein alpha 5): involved in, IMP PMID:22247482
